# asymmetric neuroblast division (GO:0055059)

Organism: Drosophila melanogaster
Source: FlyEnrichr library GO Biological Process GeneRIF Predicted zscore
Set type: genes predicted for the term from their co-expression with genes already linked to it

Genes (43):
Acn, Cap-D2, Cep135, chif, chm, Chro, CtBP, Delta, dlp, dpn, fs(1)h, grh, Gug, gukh, hang, Ino80, jing, jumu, Mi-2, N, Nup153, Nup358, PlexB, pod1, Polr2A,
pon, Prp40, pzg, rump, S, sdk, seq, Set8, shg, spdo, Spt6, stau, Top2, Utx, Wnt5, wor, XNP, zld
